GO term: mitotic spindle pole
Species: Nakaseomyces glabratus CBS 138
Database: Gene Ontology annotations
Description: Either of the ends of a mitotic spindle, a spindle that forms as part of mitosis, where spindle microtubules are organized; usually contains a microtubule organizing center and accessory molecules, spindle microtubules and astral microtubules.
Identifier: GO:0097431
Parent terms: is a spindle pole; part of mitotic spindle
Aspect: cellular component
Evidence codes: IEA electronic annotation

Genes annotated directly (1):
- KAR3 (Kar3p): located in, IEA
